neurodevelopmental disorder with hypotonia, language delay, and skeletal defects with or without seizures
Mus musculus, Alliance of Genome Resources disease annotations

An autosomal dominant intellectual developmental disorder characterized by behavioral abnormalities and developmental delay ranging from mild-to-moderate impaired intellectual development with expressive language delay to severly impaired intellectual development, severe hypotonia with delayed walking or inability to walk, and poor or absent speech that has material basis in heterozygous mutation in the CACNA1C gene on chromosome 12p13.33.

Identifier: DOID:0070536
Synonyms: NEDHLSS
Parent terms: is a autosomal dominant intellectual developmental disorder; is a bone disease; is a epilepsy; is a Language Development Disorders; is a Muscle Hypotonia
Evidence codes: IEA electronic annotation

Associated genes (1):
- Cacna1c (calcium channel, voltage-dependent, L type, alpha 1C subunit): implicated via orthology, IEA based on CACNA1C (Hsa)
